Organism: Mus musculus
Source: miEAA, miRWalk GO mature

microRNAs (20):
- mmu-mir-100
- mmu-miR-122-5p
- mmu-miR-124-3p
- mmu-miR-136-5p
- mmu-miR-145a-5p
- mmu-miR-15a-5p
- mmu-miR-17-5p
- mmu-miR-19b-3p
- mmu-miR-223-3p
- mmu-miR-24-3p
- mmu-miR-26a-5p
- mmu-miR-297a-5p
- mmu-miR-301b-3p
- mmu-miR-30e-5p
- mmu-miR-324-3p
- mmu-miR-34b-5p
- mmu-miR-362-5p
- mmu-miR-541-5p
- mmu-miR-7b-5p
- mmu-miR-9-5p

microRNA set: GO0006334 nucleosome assembly
